Nolc1
Mus musculus, miEAA, miRTarBase mature

microRNAs (2):
- mmu-miR-340-5p
- mmu-miR-501-5p
